# cell adhesion

Organism: Rattus norvegicus
Source: Gene Ontology annotations
Aspect: biological process
Further genes annotated only to more specific terms: 414
Evidence codes: IBA biological aspect of ancestor; IDA direct assay; IEA electronic annotation; IEP expression pattern; IMP mutant phenotype; ISO sequence orthology; ISS sequence or structural similarity; NAS non-traceable author statement; TAS traceable author statement

The attachment of a cell, either to another cell or to an underlying substrate such as the extracellular matrix, via cell adhesion molecules.

Genes annotated directly (58):
- Adgrg1 (adhesion G protein-coupled receptor G1): involved in, ISS; ISO
- Alcam (activated leukocyte cell adhesion molecule): involved in, ISS; IBA
- Ambn (ameloblastin): involved in, IBA; ISO
- Amigo1 (adhesion molecule with Ig like domain 1): involved in, TAS PMID:12629050
- Aoc3 (amine oxidase, copper containing 3): involved in, ISO; ISS PMID:9653080
- Azgp1 (alpha-2-glycoprotein 1, zinc-binding): involved in, ISS; ISO
- Bcam (basal cell adhesion molecule (Lutheran blood group)): acts upstream of or within, ISO | involved in, NAS PMID:11319237; IBA; IEA; ISO
- Ccn1 (cellular communication network factor 1): acts upstream of or within, ISO | involved in, IDA PMID:11897702; IBA
- Ccn2 (cellular communication network factor 2): involved in, TAS PMID:12193543; IBA
- Cd44 (CD44 molecule): acts upstream of or within, ISO | involved in, IMP PMID:16306150; NAS PMID:1707342; IEA; IBA; 1 more
- Cd9 (CD9 molecule): involved in, ISS; IEA; ISO
- Cdhr5 (cadherin-related family member 5): involved in, IDA PMID:10801787; IMP PMID:10801787; IEA
- Cdon (cell adhesion associated, oncogene regulated): involved in, IMP PMID:9214393
- Ceacam1 (CEA cell adhesion molecule 1): involved in, IDA PMID:8226979
- Cntn5 (contactin 5): involved in, NAS PMID:8945756
- Col5a1 (collagen type V alpha 1 chain): involved in, IBA; ISO
- Ctnnb1 (catenin beta 1): involved in, NAS PMID:12610652; IEA; ISS; ISO
- Cyp1b1 (cytochrome P450, family 1, subfamily b, polypeptide 1): involved in, ISS; ISO
- Dlg1 (discs large MAGUK scaffold protein 1): involved in, IEP PMID:7891172
- Dsg4 (desmoglein 4): involved in, TAS PMID:15081105; IEA
- Emb (embigin): involved in, IDA PMID:9438341
- Emp2 (epithelial membrane protein 2): involved in, ISS; IBA; ISO
- Glycam1 (glycosylation dependent cell adhesion molecule 1): involved in, TAS PMID:8100229
- Hes5 (hes family bHLH transcription factor 5): acts upstream of or within, ISO | involved in, ISS
- Ibsp (integrin-binding sialoprotein): involved in, IMP PMID:3198635; IEA
- Icam1 (intercellular adhesion molecule 1): acts upstream of or within, ISO | involved in, IEA; ISO
- Itga3 (integrin subunit alpha 3): involved in, IMP PMID:2223092; IEA
- Itga5 (integrin subunit alpha 5): involved in, IDA PMID:12821041; IEA; ISO
- Itga7 (integrin subunit alpha 7): acts upstream of or within, ISO | involved in, IDA PMID:1315319; IMP PMID:16282198; IEA
- Itgae (integrin subunit alpha E): involved in, TAS PMID:9394838; IEA
- Itgb2 (integrin subunit beta 2): acts upstream of or within, ISO | involved in, IEA; ISO
- Itgb3 (integrin subunit beta 3): involved in, TAS PMID:12600920; IEA
- Itgb4 (integrin subunit beta 4): acts upstream of or within, ISO | involved in, TAS PMID:8026337
- Lef1 (lymphoid enhancer binding factor 1): involved in, IEP PMID:9539744; IEA
- Madcam1 (mucosal vascular addressin cell adhesion molecule 1): involved in, IDA PMID:12859728; IEA
- Mag (myelin-associated glycoprotein): involved in, IDA PMID:8995428; IBA
- Myh10 (myosin heavy chain 10): involved in, IDA PMID:24042022
- Ncam1 (neural cell adhesion molecule 1): involved in, TAS PMID:3680385; IEA
- Ninj1 (ninjurin 1): involved in, IDA PMID:33028854; IEA; IBA; ISO
- Nrcam (neuronal cell adhesion molecule): involved in, TAS PMID:8947556; IEA
- Pdpn (podoplanin): acts upstream of or within, IDA PMID:12853470 | involved in, IBA
- Ptk2b (protein tyrosine kinase 2 beta): involved in, IMP PMID:11739395
- Ptprk (protein tyrosine phosphatase, receptor type, K): involved in, IDA PMID:10383829; ISO
- Rasa1 (RAS p21 protein activator 1): involved in, NAS PMID:8344248
- Rhob (ras homolog family member B): involved in, ISS; IEA
- Sdc1 (syndecan 1): involved in, NAS PMID:12135485
- Sdc3 (syndecan 3): involved in, IDA PMID:11751872
- Sdc4 (syndecan 4): involved in, NAS PMID:12135485
- Sele (selectin E): involved in, TAS PMID:7689792; IEA
- Spam1 (sperm adhesion molecule 1): involved in, TAS PMID:8914077
- Spon2 (spondin 2): involved in, IDA PMID:10409509; IBA
- Spp1 (secreted phosphoprotein 1): involved in, IDA PMID:11792563; IMP PMID:3024151; IEA; IBA; 1 more
- Src (SRC proto-oncogene, non-receptor tyrosine kinase): involved in, IBA; IEA
- Sulf1 (sulfatase 1): involved in, ISS
- Tor1a (torsin family 1, member A): involved in, ISS; IEA; ISO
- Tspan5 (tetraspanin 5): involved in, TAS PMID:11756464
- Vcam1 (vascular cell adhesion molecule 1): acts upstream of or within, ISO | involved in, IMP PMID:1377031; IEA; ISO
- Vcl (vinculin): acts upstream of or within, ISO | involved in, IEA; IBA

Genes annotated directly: involved in, IEA; IBA (16):
- Pcdhb12 (protocadherin beta 12)
- Ninj2 (ninjurin 2)
- Cdhr1 (cadherin-related family member 1)
- Pcdh20 (protocadherin 20)
- Pcdh9 (protocadherin 9)
- Pcdhb22 (protocadherin beta 22)
- Pcdh17 (protocadherin 17)
- Pcdhb15 (protocadherin beta 15)
- Pcdhb2 (protocadherin beta 2)
- Dchs2 (dachsous cadherin-related 2)
- Pcdhb17 (protocadherin beta 17)
- Pcdha4 (protocadherin alpha 4)
- Pcdhb1 (protocadherin beta 1)
- Pcdhb4 (protocadherin beta 4)
- Cdhr2 (cadherin-related family member 2)
- Pcdhb9 (protocadherin beta 9)

Genes annotated directly: involved in, IEA (131):
Acan, Bcan, Cd2, Cd24, Cd34, Cd4, Cdh1, Cdh10, Cdh11, Cdh12, Cdh13, Cdh15, Cdh16, Cdh17, Cdh18, Cdh19, Cdh20, Cdh22, Cdh23, Cdh24, Cdh26, Cdh3, Cdh4, Cdh5, Cdh6,
Cdh7, Cdh8, Cdh9, Cdhr17, Cdhr4, Celsr1, Celsr2, Celsr3, Cirop, Comp, Ctnna1, Ctnna2, Ctnna3, Ctnnal1, Dchs1, Dsc1, Dsc2, Dsc3, Dsg1, Dsg3, Fat1, Fat2, Fat3, Fat4, Hapln1,
Hapln2, Hapln3, Hapln4, Icam2, Icam4, Icam5, Itga10, Itga11, Itga2, Itga2b, Itga6, Itga8, Itgad, Itgal, Itgax, Kitlg, Lmln, Lyve1, Mmrn1, Mxra8, Ncam2, Ncan, Nectin4, Parvb, Parvg,
Pcdh1, Pcdh11x, Pcdh12, Pcdh15, Pcdh18, Pcdh19, Pcdh7, Pcdh8, Pcdha1, Pcdha10, Pcdha11, Pcdha12, Pcdha13, Pcdha2, Pcdha3, Pcdha5, Pcdha6, Pcdha7, Pcdha8, Pcdha9, Pcdhac1, Pcdhac2, Pcdhb10, Pcdhb3, Pcdhb8,
Pcdhga1, Pcdhga10, Pcdhga11, Pcdhga12, Pcdhga2, Pcdhga3, Pcdhga5, Pcdhga7, Pcdhga8, Pcdhga9, Pcdhgb7, Pcdhgb8, Pcdhgc3, Pcdhgc5, Rpsa, Sell, Selp, Stab1, Stab2, Susd5, Tcam1, Thbs1, Thbs2, Thbs3, Thbs4,
Thy1, Tln1, Tln2, Tnfaip6, Vcan, Vinac1

Genes annotated directly: acts upstream of or within, ISO | involved in, IEA (11):
Itga4, Jam3, Itgam, Parva, Pcdh10, Cdh2, F11r, Jup, Nectin3, Itga9, Itga1

Genes annotated directly: acts upstream of or within, ISO (27):
- Rgmb (repulsive guidance molecule BMP co-receptor b)
- Lrp12 (LDL receptor related protein 12)
- Pbxip1 (PBX homeobox interacting protein 1)
- Mpdz (multiple PDZ domain crumbs cell polarity complex component)
- Fn1 (fibronectin 1)
- Myh9 (myosin, heavy chain 9)
- Ext1 (exostosin glycosyltransferase 1)
- Specc1l (sperm antigen with calponin homology and coiled-coil domains 1-like)
- Nphs1 (NPHS1 adhesion molecule, nephrin)
- Gp1ba (glycoprotein Ib platelet subunit alpha)
- Cercam (cerebral endothelial cell adhesion molecule)
- Fermt2 (FERM domain containing kindlin 2)
- Rac1 (Rac family small GTPase 1)
- Cadm1 (cell adhesion molecule 1)
- Pecam1 (platelet and endothelial cell adhesion molecule 1)
- Tnfrsf12a (TNF receptor superfamily member 12A)
- Plpp3 (phospholipid phosphatase 3)
- Cfdp1 (chromatin remodeling protein CFDP1)
- Ctnnd1 (catenin delta 1)
- B4galt1 (beta-1,4-galactosyltransferase 1)
- Cd164 (CD164 molecule)
- Cwh43 (cell wall biogenesis 43 C-terminal homolog)
- Tgfbi (transforming growth factor, beta induced)
- Clmp (CXADR like cell adhesion molecule)
- Pmp22 (peripheral myelin protein 22)
- Hes1 (hes family bHLH transcription factor 1)
- Rhoa (ras homolog family member A)

Genes annotated directly: involved in, IEA; ISO (21):
- Astl (astacin like metalloendopeptidase)
- Capn15 (calpain 15)
- Jak2 (Janus kinase 2)
- Frem2 (FRAS1 related extracellular matrix 2)
- Dsg2 (desmoglein 2)
- Fermt1 (FERM domain containing kindlin 1)
- Itgav (integrin subunit alpha V)
- Col16a1 (collagen type XVI alpha 1 chain)
- Postn (periostin)
- Cx3cr1 (C-X3-C motif chemokine receptor 1)
- Farp2 (FERM, ARH/RhoGEF and pleckstrin domain protein 2)
- Maea (macrophage erythroblast attacher, E3 ubiquitin ligase)
- Lama5 (laminin subunit alpha 5)
- Ephb4 (EPH receptor B4)
- Pxdn (peroxidasin)
- Amelx (amelogenin, X-linked)
- Tinag (tubulointerstitial nephritis antigen)
- Aggf1 (angiogenic factor with G patch and FHA domains 1)
- Lamc1 (laminin subunit gamma 1)
- Igfbp7 (insulin-like growth factor binding protein 7)
- Izumo1r (IZUMO1 receptor, JUNO)

Genes annotated directly: acts upstream of or within, ISO | involved in, IBA (7):
- Adam2 (ADAM metallopeptidase domain 2)
- Anxa2 (annexin A2)
- Cldn11 (claudin 11)
- Dpt (dermatopontin)
- Fer (FER tyrosine kinase)
- Gpnmb (glycoprotein nmb)
- Siglece (sialic acid binding Ig-like lectin E)

Genes annotated directly: involved in, IBA (17):
Ccn4 Ccn3 Pard3 Siglech Cldn6 LOC130062809 Spon1 Siglecg Mcam Adam5 Fes Siglecl1 Anxa9 Cdhr3 Adam32 Ccn5 Cldn3

Genes annotated directly: involved in, ISO (11):
Ache, Cd177, Prkx, Vwf, Itgb1, Tm9sf4, Efnb2, Grhl2, Adam9, Adam17, Cx3cl1

Identifier: GO:0007155
Parent terms: is a cellular process
Child terms with annotated genes: cell-substrate adhesion (183); cell adhesion mediated by integrin (38); cell adhesion involved in heart morphogenesis (6); cell-cell adhesion (492); cell adhesion involved in sprouting angiogenesis (1)
